Organism: Macaca mulatta
Source: Gene Ontology annotations
Aspect: molecular function
Evidence codes: IEA electronic annotation

Genes annotated directly: enables, IEA (4):
PIWIL1, PHAX, ZC3H18, SRRT

GO term: mRNA cap binding complex binding
Binding to a mRNA cap binding complex.
Identifier: GO:0140262
Parent terms: is a protein-containing complex binding
